# Ether lipid metabolism

Organism: Caenorhabditis elegans
Source: WormEnrichr library KEGG 2019
Set type: genes taking part in a curated pathway

Genes (14):
- ads-1 (Alkyldihydroxyacetonephosphate synthase)
- C03H5.4 (Phospholipase A2)
- C07E3.9 (Phospholipase A2)
- ept-1 (EthanolaminePhosphoTransferase 1 homolog)
- F09G2.8 (putative phospholipase D F09G2.8)
- ipla-2 (Intracellular phospholipase A2)
- ipla-3 (Phospholipase A(2);phospholipase A2)
- lis-1 (Lissencephaly-1 homolog)
- paf-1 (1-alkyl-2-acetylglycerophosphocholine esterase)
- paf-2 (Platelet-activating factor acetylhydrolase homolog 2)
- pld-1 (Phospholipase)
- plpp-1.1 (Phosphatidic acid phosphatase type 2/haloperoxidase domain-containing protein)
- T03G6.3 (Ectonucleotide pyrophosphatase/phosphodiesterase family member 6)
- T05C3.6 (Carb-bd_dom_fam9 domain-containing protein;PLD phosphodiesterase domain-containing protein)
